Organism: Homo sapiens
Source: Enrichr library Rare Diseases AutoRIF Gene Lists
Set type: genes associated with a disease
Resource: https://amp.pharm.mssm.edu/geneshot/

Genes (99):
LARS1, SCO2, MEN1, STS, WNT5A, FGF8, TTPA, FOXC2, ACTA2, POLE, TEF, SMAD3, APC, ADM, SRI, BCR, SHF, PAH, AFP, GATA5, RHO, BMP4, CCND1, NKX2-5, IDE,
RPE, PRKD1, SDHD, PGP, ATM, KIT, NODAL, UCHL1, BMPR2, MAP3K5, WNT1, LPA, AVP, PTH, CHAT, HP, PTS, ADO, ICAM1, RARA, PRDM1, BOLL, NKX2-6, HIRA, SMAD9,
RAN, BAD, FOXD3, ARC, CA2, TBX20, APCS, TBX1, ABR, CDKN1B, COIL, GATA4, NDST1, CDKN1A, MTHFR, MSX1, PGLS, MEF2C, TBX5, NRP1, CCND3, PENK, AGA, SMAD1, BMPR1A,
CAST, PAX3, DAO, GLA, VEGFA, TG, MSN, SDHC, MAL, SMAD5, BMP7, PVR, MARCO, MAPK8, ARSA, TF, VIP, STAR, PDF, NOTO, SALL4, KY, SARAF, OAT

Gene set: Aortopulmonary window
